GO Biological Process 2018
Organism: Caenorhabditis elegans
Source: WormEnrichr
Each entry lists genes annotated to a Gene Ontology biological process.

regulation of cellular amide metabolic process (GO:0034248): fog-1, abcf-3, puf-12, gex-2, puf-8, gcn-1, let-363, cpb-1
response to alcohol (GO:0097305): crt-1, npr-1, jmjc-1, odr-8, egl-4
primary sex determination, germ-line (GO:0007542): tra-1, fkh-6, cul-2, fem-1, tra-3
regulation of metaphase/anaphase transition of meiotic cell cycle (GO:1902102): etc-1, zyg-11, cul-2, elc-1, rbx-1
positive regulation of meiotic chromosome separation (GO:1905134): etc-1, zyg-11, cul-2, elc-1, rbx-1
regulation of anterior/posterior axon guidance (GO:1905486): egl-20, mom-5, lin-18, cwn-1, mig-1
regulation of mitotic metaphase/anaphase transition (GO:0030071): gfi-3, apc-11, such-1, C06A8.6, sds-22, emb-30, cyb-3, nish-1
cell cycle switching, mitotic to meiotic cell cycle (GO:0051728): fbf-1, him-17, cye-1, mog-2, cdk-2
regulation of protein localization to cell periphery (GO:1904375): cgt-1, cgt-3, cye-1, cdk-2, sgk-1
negative regulation of lipid localization (GO:1905953): sams-1, dhs-28, daf-2, daf-22, nog-1
regulation of vacuole organization (GO:0044088): ragc-1, vps-16, daf-2, nprl-2, nprl-3, tbc-12, daf-15
cellular response to BMP stimulus (GO:0071773): daf-4, unc-129, tig-2, sma-6, sma-3, dbl-1, drag-1
response to organonitrogen compound (GO:0010243): qui-1, daf-11, deg-1, daf-12, hsp-90
inorganic anion transport (GO:0015698): lgc-55, slc-25A10, dat-1, mod-1, kcc-1, kcc-2
lipid modification (GO:0030258): plpp-1.1, plpp-1.2, plpr-1, plpp-1.3, dgk-1, sphk-1, mtm-1
axonal transport (GO:0098930): dhc-1, klp-20, dli-1, unc-104, lis-1
glycoside biosynthetic process (GO:0016138): dhs-28, acox-1.4, acox-1.1, acox-1.3, acox-1.2, daf-22
ascaroside metabolic process (GO:1904069): dhs-28, acox-1.4, acox-1.1, acox-1.3, acox-1.2, daf-22
positive regulation of sprouting of injured axon (GO:0048687): mkk-4, dlk-1, mak-2, mek-1, mlk-1, cebp-1, pmk-3
acetate ester transport (GO:1901374): unc-26, inpp-1, dys-1, dyb-1, unc-17, stn-1, snf-6
regulation of turning behavior involved in mating (GO:0061094): egl-3, flp-12, flp-10, eat-4, flp-20, flp-8, mec-4
negative regulation of male mating behavior (GO:1902436): egl-3, flp-12, flp-10, eat-4, flp-20, flp-8, mec-4
sensory organ morphogenesis (GO:0090596): plx-1, pdi-3, eff-1, sin-3, mab-20, smp-2, smp-1
regulation of cGMP biosynthetic process (GO:0030826): pde-5, pde-2, pde-1, egl-4, pde-3
negative regulation of cGMP metabolic process (GO:0030824): pde-5, pde-2, pde-1, egl-4, pde-3
negative regulation of purine nucleotide biosynthetic process (GO:1900372): pde-5, pde-2, pde-1, pde-4, egl-4, pde-3
negative regulation of cyclic nucleotide biosynthetic process (GO:0030803): pde-5, pde-2, pde-1, pde-4, egl-4, pde-3
positive regulation of response to wounding (GO:1903036): svh-2, shc-1, ddr-1, faah-1, emb-9, egl-30, egl-8, mlk-1
positive regulation of neuron projection regeneration (GO:0070572): svh-2, shc-1, ddr-1, faah-1, emb-9, egl-30, egl-8, mlk-1
4-hydroxyproline metabolic process (GO:0019471): pdi-2, dpy-18, Y43F8B.19, C14E2.4, egl-9, phy-4, phy-3, phy-2
cellular response to fibroblast growth factor stimulus (GO:0044344): egl-15, soc-2, let-756, unc-52, egl-17
cellular response to inorganic substance (GO:0071241): unc-31, flp-16, nlp-1, egl-21, nlp-14, hid-1, him-6
response to carbon dioxide (GO:0010037): unc-31, flp-16, nlp-1, egl-21, nlp-14, hid-1
negative regulation of eating behavior (GO:1903999): unc-31, flp-16, nlp-1, egl-21, nlp-14, hid-1
nuclear pore localization (GO:0051664): npp-15, lmn-1, npp-20, npp-10, ego-1
unsaturated fatty acid metabolic process (GO:0033559): fat-4, fat-3, fat-2, fat-1, elo-1, dagl-2
cellular hyperosmotic salinity response (GO:0071475): elt-3, wnk-1, gcn-2, gck-3, gcn-1
positive regulation of transcription from RNA polymerase II promoter in response to salt stress (GO:0036251): elt-3, wnk-1, gcn-2, gck-3, gcn-1
positive regulation of cellular amide metabolic process (GO:0034250): ruvb-1, smg-4, pha-4, ife-2, unc-62, fib-1, let-363
positive regulation of macromolecule biosynthetic process (GO:0010557): ruvb-1, smg-4, pha-4, ife-2, unc-62, fib-1, let-363
